Organism: Mus musculus
Source: miEAA, miRWalk GO mature

microRNAs (14):
- mmu-miR-124-3p
- mmu-miR-149-5p
- mmu-miR-17-5p
- mmu-miR-181a-5p
- mmu-miR-19b-3p
- mmu-miR-26b-5p
- mmu-miR-290a-3p
- mmu-miR-291a-3p
- mmu-miR-292a-3p
- mmu-miR-293-3p
- mmu-miR-294-3p
- mmu-miR-295-3p
- mmu-miR-297a-5p
- mmu-miR-758-3p

microRNA set: GO0030111 regulation of wnt receptor signaling pathway
